Disease: autosomal recessive congenital nystagmus
Species: Rattus norvegicus
Database: Rat Genome Database disease ontology annotations
Description: A congenital nystagmus characterized by autosomal recessive inheritance.
Identifier: DOID:0111797
Synonyms: congenital motor nystagmus, autosomal recessive
Parent terms: is a autosomal recessive disease; is a congenital nystagmus
Child terms with annotated genes: autosomal recessive congenital nystagmus 8 (1)
Evidence codes: ISO sequence orthology

Genes annotated directly (1):
- Robo1 (roundabout guidance receptor 1): ISO from ClinVar PMID:25741868
